Transcription factor: NEUROG2 (neurogenin 2)
Species: Homo sapiens
Database: ChEA3 tissue library, lung
Content: genes co-expressed with the factor in samples of this tissue

Co-expressed genes (300):
KRTAP4-2, HAPLN4, PGA5, CHRNA1, KRTAP9-2, KLHL40, KRTAP4-4, KRTAP1-3, RASL11B, KRTAP9-8, NCS1, WFIKKN2, CUZD1, CAV3, TAC3, SCG2, SEMA6B, RBM24, SEMA5B, CHRNA3, SPMAP2, SHD, IGFBPL1, RELL1, PCBP4,
ITGA7, MCC, PAMR1, HSPA12A, IP6K3, NTRK1, ULBP3, VWCE, UNC5B, ZBTB18, SERPINI1, FBXL7, KCNK12, ACTN3, CHN1, CEND1, FAM222A, FBXO10, TAS1R1, NNAT, TTYH2, SNPH, RNF112, MTRNR2L4, LRRTM2,
GRIK2, MAN2A1, AC009014.3, DBN1, FRMPD4, RAB11FIP5, GLT8D2, ASS1, ANTXR2, PRDM8, KRTAP9-7, TRAK2, TMEM169, ZCCHC24, PGA3, INSYN2B, P3H1, MICAL1, APBA2, ZDHHC22, GPR142, MRPL50P2, PDZRN3, TWF2, VASH2,
INSRR, PDLIM4, AFAP1, MAP1A, KRTAP9-1, KLHL41, TRIM26, LAYN, TSPAN9, DRP2, GLCE, ECM1, MCHR1, SH3PXD2A, P4HA2, SSTR2, RHBDF1, FDX1P1, CHRNG, PGM3, ZNF106, SYT7, RBFOX2, PPP2R1B, B3GALT2,
MAPK8IP1, DDB1, KALRN, TRIM62, MACO1, CNIH2, C3orf80, COL13A1, AL513122.1, PBXIP1, CAPN5, PDIA5, AC007919.18, PCOLCE, RFTN2, KRTAP3-2, ACTC1, ANK2, RUNX1T1, SNCAIP, FZD9, TRIM3, RAB26, TSHZ3, HK1,
SDC2, ARSB, SMCP, SALL1, ZNF462, DLL3, LZTS1, HS6ST1, AMPH, PGA4, DSEL, EBF3, LRRC17, CHRND, COPG1, MAGED1, FJX1, ATOH8, FRZB, RP11-544O24.2, CRYBG3, ANKS1A, HCFC2, SEC13, GTF3C1,
KIF13A, HTRA1, ACTG1P18, APPBP2, TNFRSF10D, CHST2, AGAP3, KCNF1, PRICKLE2, PLTP, SEMA6D, GKAP1, CRYBB2, BPNT2, WNT16, FAM131A, MTCL2, TEX2, HRC, ENC1, TMEM35A, RCN1P2, TFDP2, ADAMTS7, NPPC,
MAPK8IP3, HECTD3, PRSS12, CA7, MYO1B, CITED1, GPR161, PTPN5, APOBEC2, AD000091.3, PROCR, OSBPL3, ROR2, MMP2, OLIG3, STYXL2, TP53I3, SMAD5, CSRP2, NAP1L5, TMEM263, C1QL1, ALDH18A1, BRMS1, PTK7,
UBE4A, TECPR1, INHBE, KLHL25, ZBTB46, NAXD, AKT1, SLC6A17, CD248, HES6, COPA, GPSM2, LRP4, ST13, CCDC177, C14orf132, SEPTIN11, SSBP3, MIB1, ICAM5, CHRD, PDPK1, FKBP10, PRKG1, SLC36A1,
MAP4K4, KCTD17, ARHGEF25, PLXNA1, ASIC1, SGCD, PLD3, KRTAP3-3, TRABD2A, NCDN, PCDHGB3, LDB1, UBASH3B, ATP6V1G2, BMP4, AP000619.6, ATP2B3, RP11-104C4.4, RPRML, LRRC10B, SLC32A1, PTPRG, SLC25A22, HARS1, MTRNR2L6,
COPB2, BTN2A2, CLMP, TTC3, DISP3, OLFML3, LRCH2, CDC34, ZMAT3, RP11-508N12.3, TBC1D16, BIVM-ERCC5, MIMS2, ANGPTL2, WIPI1, PCDHGA7, SNAP29, PXDN, SEC24D, CDKN1A, MGAT5, TTLL7, TP53BP1, PLOD3, GXYLT2,
SACS, EID1, H2BP1, KCNIP3, SKIC3, INSYN2A, RP11-1415C14.3, ACLY, PLOD1, EMILIN1, FITM1, MAFA, ZFTA, SNX21, MYO7A, PTPRS, ULBP1, CCN4, DPYSL4, ARHGAP10, DOK6, GPSM1, FKBP7, MRAP2, MTMR6
